# Long QT Syndrome

Organism: Homo sapiens
Source: miEAA, miRWalk Diseases mature

microRNAs (2):
hsa-miR-133a-3p, hsa-miR-133b
